Structure: tongue epithelium
Species: Mus musculus
Database: Alliance of Genome Resources curated wild-type expression
Identifier: EMAPA:17881
Parent terms: is a foregut epithelium; part of tongue
Child terms with annotated genes: circumvallate papillae (52); fungiform papillae (32); filiform papillae (22); lingual swelling epithelium (8); foliate papillae (9); tongue papilla epithelium (5); tongue squamous epitthelium (1); von Ebner's gland (4)
Aspect: anatomical structure

Genes expressed here (248):
- Pdgfc (platelet-derived growth factor, C polypeptide): (TS23, RNA in situ) PMID:21267068
- Pitx2 (paired-like homeodomain transcription factor 2): (TS25, RNA in situ) PMID:31427537
- Cadm1: (TS21, RNA in situ) PMID:16382161
- Fgfbp1: (TS24, immunohistochemistry) PMID:11819092
- Impa1 (inositol (myo)-1(or 4)-monophosphatase 1): (TS28, RNA in situ) PMID:23205734
- Smoc2: (TS20, RNA in situ) PMID:22152679
- Sdc1: (TS22, immunohistochemistry) PMID:7867507
- Pik3r1: (TS22, immunohistochemistry) PMID:18203667; (TS23, immunohistochemistry) PMID:18203667
- Sostdc1: (TS22, RNA in situ) PMID:14623234
- Capg: (TS23, RNA in situ) PMID:21267068
- Plxdc2: (TS23, RNA in situ) PMID:21267068
- Prickle1: (TS23, RNA in situ) PMID:21267068
- Edaradd: (TS23, RNA in situ) PMID:21267068
- Elmo3: (TS23, RNA in situ) PMID:21267068
- Firre: (TS23, RNA in situ) PMID:21267068
- Dapl1: (TS28, immunohistochemistry) PMID:15920738
- Efnb2 (ephrin B2): (TS26, knock-in reporter) PMID:27035151; (TS24, knock-in reporter) PMID:27035151; 3 more
- Sptlc3: (TS23, RNA in situ) PMID:21267068
- Mir15a (microRNA 15a): (TS20, RNA in situ) PMID:27471470
- Arl8b: (TS23, RNA in situ) PMID:21267068
- Uqcrh: (TS23, RNA in situ) PMID:21267068
- Krt15: (TS27, immunohistochemistry) PMID:21373883
- Krt5 (keratin 5): (TS23, RNA in situ) PMID:21267068; (TS28, immunohistochemistry) PMID:19038788; 1 more
- Foxc1: (TS20, RNA in situ) PMID:35831953
- Aimp1: (TS24, RNA in situ) PMID:10878614
- Jup: (TS23, RNA in situ) PMID:21267068
- Impa2: (TS28, RNA in situ) PMID:23205734
- Thbd: (TS23, RNA in situ) PMID:21267068
- Ror2 (receptor tyrosine kinase-like orphan receptor 2): (TS22, immunohistochemistry) PMID:22024319
- Tcf7l1: (TS28, knock-in reporter) PMID:25038042; (TS28, immunohistochemistry) PMID:25038042
- Bcl11b: (TS22, immunohistochemistry) PMID:27287879
- Fam167a: (TS23, RNA in situ) PMID:21267068
- Aoc3: (TS22, immunohistochemistry) PMID:18729210; (TS25, immunohistochemistry) PMID:18729210
- Vsnl1: (TS21, RNA in situ) PMID:22138150; (TS21, immunohistochemistry) PMID:22138150
- Pten: (TS22, immunohistochemistry) PMID:18203667; (TS24, immunohistochemistry) PMID:18203667; 1 more
- Bmp7: (TS25, RNA in situ) PMID:31427537; (TS20, RNA in situ) PMID:7605753
- Fxyd3: (TS23, RNA in situ) PMID:21267068
- Kcna1 (potassium voltage-gated channel, shaker-related subfamily, member 1): (TS22, RNA in situ) PMID:9671659
- Epha4: (TS23, RNA in situ) PMID:26941654
- Dsg1a (desmoglein 1 alpha): (TS23, RNA in situ) PMID:9404003
- Sbsn: (TS25, RNA in situ) PMID:12228223
- Prkci: (TS23, RNA in situ) PMID:21267068
- Homer3: (TS27, RNA in situ) PMID:32070057; (TS27, immunohistochemistry) PMID:32070057; 2 more
- Dgkq: (TS22, immunohistochemistry) PMID:24079595
- Pde9a: (TS23, RNA in situ) PMID:21267068
- Cxadr: (TS23, RNA in situ) PMID:21267068
- Foxi3 (forkhead box I3): (TS22, RNA in situ) PMID:23441037
- Adamtsl5: (TS24, immunohistochemistry) PMID:23010571
- Stam2: (TS26, knock-in reporter) PMID:22143071
- Adam11: (TS28, RNA in situ) PMID:12088751
- Gsk3b: (TS21, RNA in situ) PMID:20981831; (TS20, RNA in situ) PMID:20981831
- Foxa2: (TS21, immunohistochemistry) PMID:15567715; (TS23, immunohistochemistry) PMID:15567715; 2 more
- Lamc2: (TS22, RNA in situ) PMID:7882992
- Dsp: (TS23, RNA in situ) PMID:21267068
- Ahr: (TS21, RNA in situ) PMID:8589437
- Dsg3: (TS23, RNA in situ) PMID:9404003
- Flrt2: (TS23, RNA in situ) PMID:19635589
- F11r: (TS23, RNA in situ) PMID:21267068
- Hs6st1: (TS23, RNA in situ) PMID:21267068
- Krtap13: (TS24, RNA in situ) PMID:9665399
- Pof1b (premature ovarian failure 1B): (TS24, RNA in situ) PMID:17123869
- Mapk13: (TS23, RNA in situ) PMID:21267068
- Mdk: (TS22, immunohistochemistry) PMID:7867507; (TS21, immunohistochemistry) PMID:7867507
- Tspyl2: (TS21, immunohistochemistry) PMID:12619135; (TS24, immunohistochemistry) PMID:12619135; 2 more
- Lmo4: (TS28, immunohistochemistry) PMID:15805422; (TS28, knock-in reporter) PMID:15805422
- Acp5: (TS26, RNA in situ) PMID:10853965
- Tdg: (TS26, RNA in situ) PMID:9794235
- Lrp4: (TS23, RNA in situ) PMID:21267068
- Sfrp5: (TS23, RNA in situ) PMID:26483492
- Pitx1: (TS23, RNA in situ) PMID:21267068; (TS23, RNA in situ) PMID:9226452; 1 more
- Gli1: (TS25, RNA in situ) PMID:31427537; (TS22, RNA in situ) PMID:10096602
- Barx1: (TS25, RNA in situ) PMID:31427537
- Wnt3: (TS20, RNA in situ) PMID:22024319
- Nr2c2: (TS24, RNA in situ) PMID:9006963; (TS24, RNA in situ) PMID:9694834
- Runx3: (TS23, knock-in reporter) PMID:16761282; (TS24, RNA in situ) PMID:16761282; 6 more
- Mir23b: (TS20, RNA in situ) PMID:27471470
- Krt14 (keratin 14): (TS21, immunohistochemistry) PMID:38619065; (TS28, immunohistochemistry) PMID:19038788; 2 more
- Ofd1: (TS22, RNA in situ) PMID:11179005; (TS24, RNA in situ) PMID:11179005
- Cacna1d: (TS23, RNA in situ) PMID:21267068
- Krt6a: (TS23, RNA in situ) PMID:21267068
- Igsf9: (TS23, RNA in situ) PMID:21267068
- Card14: (TS23, RNA in situ) PMID:21267068
- Acaa2: (TS23, RNA in situ) PMID:21267068
- Prr15 (proline rich 15): (TS21, RNA in situ) PMID:12768423; (TS19, RNA in situ) PMID:12768423
- Zbtb7b: (TS23, RNA in situ) PMID:21267068
- Tbx2 (T-box 2): (TS21, RNA in situ) PMID:18534921; (TS23, RNA in situ) PMID:18534921
- Klf5: (TS24, RNA in situ) PMID:10767086
- Fosl2: (TS21, RNA in situ) PMID:7700631; (TS27, RNA in situ) PMID:7700631; 3 more
- Hip1r: (TS25, RNA in situ) PMID:24712472
- Dst (dystonin): (TS26, immunohistochemistry) PMID:9615388; (TS22, RNA in situ) PMID:11514586
- Dgka: (TS23, RNA in situ) PMID:21267068
- Dsc2: (TS22, RNA in situ) PMID:9404003; (TS21, RNA in situ) PMID:9404003; 1 more
- Lgr5: (TS25, RNA in situ) PMID:31427537; (TS21, RNA in situ) PMID:9920770; 1 more
- Homer1: (TS22, immunohistochemistry) PMID:32070057; (TS22, RNA in situ) PMID:32070057
- Dsg2: (TS23, RNA in situ) PMID:21267068; (TS23, RNA in situ) PMID:9404003; 2 more
- Mir182: (TS28, RT-PCR) PMID:23341629
- Pdcd1lg2: (TS22, immunohistochemistry) PMID:23090063; (TS20, immunohistochemistry) PMID:23090063; 1 more
- Lama3: (TS24, immunohistochemistry) PMID:8081888
- Cxcr2: (TS22, immunohistochemistry) PMID:11444905
- Ptk6: (TS28, RNA in situ) PMID:7838533
- Rassf9 (Ras association (RalGDS/AF-6) domain family (N-terminal) member 9): (TS23, RNA in situ) PMID:21267068
- Lamc1: (TS22, RNA in situ) PMID:7882992
- Osbpl6: (TS23, RNA in situ) PMID:21267068
- Hr: (TS26, RNA in situ) PMID:10536052; (TS24, RNA in situ) PMID:10536052
- Foxj1: (TS27, immunohistochemistry) PMID:18723525; (TS26, immunohistochemistry) PMID:18723525
- Fgf2 (fibroblast growth factor 2): (TS20, RNA in situ) PMID:26748348; (TS19, RNA in situ) PMID:26748348; 2 more
- Npnt: (TS24, RNA in situ) PMID:11546798
- Fgfr2: (TS24, RNA in situ) PMID:7655084; (TS22, RNA in situ) PMID:7655084
- Cbx2: (TS23, RNA in situ) PMID:9312051; (TS21, RNA in situ) PMID:9312051
- Slitrk6: (TS21, RNA in situ) PMID:14643680
- Itga6: (TS22, immunohistochemistry) PMID:8834471; (TS21, immunohistochemistry) PMID:8834471; 2 more
- Sim2: (TS21, RNA in situ) PMID:8661115
- Klk8: (TS28, RNA in situ) PMID:9487112
- Barx2: (TS22, RNA in situ) PMID:15728386; (TS28, knock-in reporter) PMID:15728386
- Bcl2: (TS26, immunohistochemistry) PMID:8030757
- Nkx3-1: (TS21, RNA in situ) PMID:10415359; (TS20, RNA in situ) PMID:10415359
- Itga9: (TS26, immunohistochemistry) PMID:8601035; (TS25, immunohistochemistry) PMID:8601035; 1 more
- Egfl6: (TS22, RNA in situ) PMID:11044626
- Rapgef5: (TS20, RNA in situ) PMID:31163262; (TS21, RNA in situ) PMID:31163262; 2 more
- Hoxa2 (homeobox A2): (TS20, immunohistochemistry) PMID:10789828; (TS21, immunohistochemistry) PMID:10789828; 1 more
- Dlx1: (TS25, RNA in situ) PMID:31427537
- Bmp4: (TS21, RNA in situ) PMID:10330496; (TS20, knock-in reporter) PMID:12648489; 7 more
- Krt8: (TS21, immunohistochemistry) PMID:20109530; (TS21, immunohistochemistry) PMID:12541313
- Tgfb1: (TS25, immunohistochemistry) PMID:1955457
- Mapk3: (TS21, immunohistochemistry) PMID:18203667; (TS24, immunohistochemistry) PMID:18203667; 1 more
- Nbl1: (TS23, RNA in situ) PMID:21267068
- Foxa1: (TS23, immunohistochemistry) PMID:15567715; (TS21, immunohistochemistry) PMID:15567715; 2 more
- Hspa4l: (TS23, RNA in situ) PMID:21267068
- Fermt1: (TS21, RNA in situ) PMID:16876785
- Fndc1: (TS20, RNA in situ) PMID:35831953
- Sprr1a: (TS25, RNA in situ) PMID:10771479; (TS27, RNA in situ) PMID:27287879; 2 more
- Anxa8: (TS28, immunohistochemistry) PMID:17082908; (TS28, RNA in situ) PMID:17082908
- Foxf1: (TS22, immunohistochemistry) PMID:27180663
- Ppfibp2: (TS23, RNA in situ) PMID:21267068
- Rara: (TS28, immunohistochemistry) PMID:17082908
- Axin2 (axin 2): (TS23, RNA in situ) PMID:21267068
- Tgm1: (TS26, immunohistochemistry) PMID:23896968; (TS22, immunohistochemistry) PMID:23896968; 2 more
- Arhgap29: (TS22, immunohistochemistry) PMID:28817352
- Gbx2: (TS28, RNA in situ) PMID:8601031
- Plxna4: (TS22, RNA in situ) PMID:15661641
- Lrrn3 (leucine rich repeat protein 3, neuronal): (TS21, RNA in situ) PMID:14643680
- Ptn: (TS22, immunohistochemistry) PMID:7867507
- Krt18: (TS19, RNA in situ) PMID:15615879
- Pdgfra: (TS23, immunohistochemistry) PMID:7649812; (TS22, immunohistochemistry) PMID:7649812; 1 more
- Nkx2-3 (NK2 homeobox 3): (TS28, knock-in reporter) PMID:12141427; (TS22, RNA in situ) PMID:9142493
- Rock1: (TS21, immunohistochemistry) PMID:19014928
- Six4: (TS20, RNA in situ) PMID:21978088; (TS21, RNA in situ) PMID:21978088
- Epha1 (Eph receptor A1): (TS23, RNA in situ) PMID:26941654; (TS24, RNA in situ) PMID:26941654; 2 more
- Shh: (TS21, RNA in situ) PMID:22972661; (TS21, RNA in situ) PMID:10096602; 14 more
- Loricrin: (TS27, RNA in situ) PMID:27287879; (TS24, RNA in situ) PMID:27287879; 1 more
- Kif3b: (TS22, RNA in situ) PMID:11331403
- Bmp6 (bone morphogenetic protein 6): (TS28, RNA in situ) PMID:2481605
- Ivl (involucrin): (TS24, RNA in situ) PMID:27287879; (TS27, RNA in situ) PMID:27287879
- Limk2: (TS23, RNA in situ) PMID:21267068
- Mapk1: (TS21, immunohistochemistry) PMID:18203667; (TS24, immunohistochemistry) PMID:18203667; 1 more
- Adcy3: (TS22, immunohistochemistry) PMID:28122017; (TS25, immunohistochemistry) PMID:28122017; 1 more
- Cbr2: (TS23, RNA in situ) PMID:21267068
- Pax9: (TS28, immunohistochemistry) PMID:15454262; (TS20, RNA in situ) PMID:35831953; 2 more
- Ppard (peroxisome proliferator activator receptor delta): (TS28, knock-in reporter)
- Btbd3: (TS23, RNA in situ) PMID:21267068
- Grhl3: (TS21, RNA in situ) PMID:27586853
- Lgals7: (TS24, RNA in situ) PMID:10410902
- Emp2: (TS23, RNA in situ) PMID:21267068
- B3galt2: (TS28, knock-in reporter)
- Ring1: (TS21, RNA in situ) PMID:9312051; (TS23, RNA in situ) PMID:9312051
- Esrp2 (epithelial splicing regulatory protein 2): (TS23, RNA in situ) PMID:21267068
- Mir183 (microRNA 183): (TS28, RT-PCR) PMID:23341629
- Itgb4: (TS24, RNA in situ) PMID:8834471; (TS24, immunohistochemistry) PMID:8834471; 2 more
- Tpbg: (TS24, immunohistochemistry) PMID:15977177; (TS22, immunohistochemistry) PMID:15977177
- Klf4: (TS24, RNA in situ) PMID:10767086
- Irf6: (TS21, immunohistochemistry) PMID:25704602
- Lypd3: (TS26, immunohistochemistry) PMID:21339181; (TS23, immunohistochemistry) PMID:21339181; 5 more
- Sox2: (TS24, immunohistochemistry) PMID:17015430; (TS20, knock-in reporter) PMID:17015430; 4 more
- Calca: (TS21, immunohistochemistry) PMID:8896700; (TS20, immunohistochemistry) PMID:8896700
- Ntn1 (netrin 1): (TS20, RNA in situ) PMID:35831953
- Wnt6: (TS21, RNA in situ) PMID:17015430; (TS20, RNA in situ) PMID:22024319
- Atf1: (TS22, immunohistochemistry) PMID:29445242
- Pdgfa: (TS23, RNA in situ) PMID:21267068
- Map2k2: (TS21, immunohistochemistry) PMID:18203667; (TS24, immunohistochemistry) PMID:18203667; 2 more
- Serpinb5: (TS23, RNA in situ) PMID:21267068
- Wnt10a: (TS21, RNA in situ) PMID:19598129; (TS24, RNA in situ) PMID:15226823
- Mki67: (TS28, immunohistochemistry) PMID:25038042; (TS21, immunohistochemistry) PMID:22024319; 1 more
- Dsc3: (TS23, RNA in situ) PMID:9404003; (TS22, RNA in situ) PMID:9404003; 1 more
- Dsc1: (TS25, RNA in situ) PMID:9404003
- Cdh1: (TS28, immunohistochemistry) PMID:6370707; (TS21, immunohistochemistry) PMID:28817352; 2 more
- Tnfrsf19: (TS21, RNA in situ) PMID:10764796
- Wnt11: (TS21, RNA in situ) PMID:19014928
- Ptprg: (TS22, knock-in reporter) PMID:16782895
- Wnt4: (TS21, RNA in situ) PMID:19598129; (TS20, RNA in situ) PMID:19598129; 1 more
- Osr2: (TS25, RNA in situ) PMID:31427537
- Tas2r131: (TS28, RT-PCR) PMID:26377344
- Eps8: (TS22, RNA in situ) PMID:7566980
- Trp63 (transformation related protein 63): (TS21, immunohistochemistry) PMID:25704602; (TS28, immunohistochemistry) PMID:19038788; 2 more
- Ptch1: (TS21, RNA in situ) PMID:10096602; (TS20, RNA in situ) PMID:10096602
- Mafb: (TS22, immunohistochemistry) PMID:20436469
- Zfp7: (TS23, RNA in situ) PMID:21267068
- Gfi1: (TS26, RNA in situ) PMID:12441305
- Epha2: (TS22, immunohistochemistry) PMID:8183555; (TS21, RNA in situ) PMID:26941654; 4 more
- Tlx1: (TS21, knock-in reporter) PMID:7555717; (TS20, RNA in situ) PMID:7908826; 2 more
- Homer2: (TS27, immunohistochemistry) PMID:32070057; (TS22, immunohistochemistry) PMID:32070057; 2 more
- Uri1: (TS23, immunohistochemistry) PMID:9878255
- Calm5: (TS24, RNA in situ) PMID:15922673
- Bpifb1 (BPI fold containing family B, member 1): (TS24, RNA in situ) PMID:14745963; (TS22, RNA in situ) PMID:14745963
- Trcg1: (TS28, RNA in situ) PMID:15780750
- Atf7ip: (TS28, RNA in situ) PMID:10777215
- Acvr1: (TS23, immunohistochemistry) PMID:10704880
- Gsk3a: (TS21, RNA in situ) PMID:20981831
- Tbx3: (TS23, RNA in situ) PMID:21267068; (TS23, RNA in situ) PMID:18534921; 1 more
- Slk: (TS22, immunohistochemistry) PMID:12480135
- Epcam: (TS23, RNA in situ) PMID:21267068
- Erbb2: (TS23, RNA in situ) PMID:21267068
- Zfp219: (TS23, RNA in situ) PMID:21267068
- Alcam: (TS22, RNA in situ) PMID:12799069; (TS25, RNA in situ) PMID:12799069
- Lce3c: (TS26, RNA in situ) PMID:15454262; (TS24, RNA in situ) PMID:15454262
- Cyp26c1 (cytochrome P450, family 26, subfamily c, polypeptide 1): (TS22, RNA in situ) PMID:12915310
- Ceacam1: (TS23, immunohistochemistry) PMID:8896983
- Bcar3: (TS23, RNA in situ) PMID:21267068
- Mkln1: (TS20, RNA in situ) PMID:17049906; (TS22, RNA in situ) PMID:17049906
- Fgf21: (TS22, RNA in situ) PMID:16123981
- Map2k1: (TS24, immunohistochemistry) PMID:18203667; (TS22, immunohistochemistry) PMID:18203667; 2 more
- Fzd6: (TS28, knock-in reporter)
- Efnb1: (TS22, immunohistochemistry) PMID:27035151
- Fgf1: (TS19, RNA in situ) PMID:26748348; (TS21, RNA in situ) PMID:26748348; 2 more
- Large2: (TS23, RNA in situ) PMID:21267068
- Gclm: (TS22, RNA in situ) PMID:11933164
- Msx1: (TS25, RNA in situ) PMID:31427537
- Lmna (lamin A): (TS25, immunohistochemistry) PMID:2680424; (TS28, immunohistochemistry) PMID:2680424
- Msx2: (TS25, RNA in situ) PMID:31427537
- Pcdh15: (TS22, RNA in situ) PMID:11429292
- Col23a1: (TS26, immunohistochemistry) PMID:16728390
- Lgals4: (TS28, immunohistochemistry) PMID:16786157
- Ndnf: (TS23, RNA in situ) PMID:21267068
- Cyp26a1: (TS22, RNA in situ) PMID:11744378; (TS20, RNA in situ) PMID:10354487
- Gli3: (TS22, RNA in situ) PMID:18816854; (TS21, RNA in situ) PMID:18816854
- Adgrf3: (TS28, RNA in situ) PMID:15780750
- Mir96 (microRNA 96): (TS28, RT-PCR) PMID:23341629
- Prdm1 (PR domain containing 1, with ZNF domain): (TS26, immunohistochemistry) PMID:12204275
- Alox12b: (TS24, RNA in situ) PMID:9837935
- Bmp2: (TS21, RNA in situ) PMID:8651889; (TS21, RNA in situ) PMID:10330496; 2 more
- Txnl1: (TS28, RNA in situ) PMID:16438969
- Foxc2 (forkhead box C2): (TS20, RNA in situ) PMID:33667029; (TS22, RNA in situ) PMID:33667029
- Epha8: (TS24, RNA in situ) PMID:26941654
- Jag2: (TS22, RNA in situ) PMID:9315665
- Eno2: (TS21, immunohistochemistry) PMID:8896700; (TS20, immunohistochemistry) PMID:8896700
- Vav3 (vav guanine nucleotide exchange factor 3): (TS23, RNA in situ) PMID:21267068
- Ccn2: (TS22, immunohistochemistry) PMID:10595311
- Mmp2: (TS22, RNA in situ) PMID:9108368
- Uchl1: (TS20, immunohistochemistry) PMID:8896700; (TS23, immunohistochemistry) PMID:21978088; 2 more

Further genes annotated to more specific terms (47):
- Calhm1 (calcium homeostasis modulator 1)
- Tph2 (tryptophan hydroxylase 2)
- Calhm2 (calcium homeostasis modulator family member 2)
- Tas2r119 (taste receptor, type 2, member 119)
- Eya2 (EYA transcriptional coactivator and phosphatase 2)
- Hoxc13 (homeobox C13)
- Alk (anaplastic lymphoma kinase)
- Tubb3 (tubulin, beta 3 class III)
- Pkd1l3 (polycystic kidney disease 1 like 3)
- Krt10 (keratin 10)
- Gnb1 (guanine nucleotide binding protein (G protein), beta 1)
- Snap25 (synaptosomal-associated protein 25)
- Tas2r108 (taste receptor, type 2, member 108)
- Scube3 (signal peptide, CUB domain, EGF-like 3)
- Megf9 (multiple EGF-like-domains 9)
- Tph1 (tryptophan hydroxylase 1)
- Tas1r3 (taste receptor, type 1, member 3)
- Gnb3 (guanine nucleotide binding protein (G protein), beta 3)
- Foxn1 (forkhead box N1)
- Ddc (dopa decarboxylase)
- Calhm3 (calcium homeostasis modulator 3)
- Gng13 (guanine nucleotide binding protein (G protein), gamma 13)
- Krt35 (keratin 35)
- Tas2r118 (taste receptor, type 2, member 118)
- Hes6 (hairy and enhancer of split 6)
- Prox1 (prospero homeobox 1)
- Trpm5 (transient receptor potential cation channel, subfamily M, member 5)
- Krt84 (keratin 84)
- Gnat3 (G protein subunit alpha transducin 3)
- Krt33b (keratin 33B)
- Mirc35hg (microRNA cluster 35, host gene)
- Pkd2l1 (polycystic kidney disease 2-like 1)
- Tchh (trichohyalin)
- Fgf8 (fibroblast growth factor 8)
- Krt36 (keratin 36)
- Ndrg2 (N-myc downstream regulated gene 2)
- Krt1 (keratin 1)
- Ctnnb1 (catenin beta 1)
- Pou2f3 (POU domain, class 2, transcription factor 3)
- Avil (advillin)
- Sox10 (SRY (sex determining region Y)-box 10)
- Plcb2 (phospholipase C, beta 2)
- Krtap9-3 (keratin associated protein 9-3)
- Gap43 (growth associated protein 43)
- Krt2 (keratin 2)
- Tas2r138 (taste receptor, type 2, member 138)
- Six1 (sine oculis-related homeobox 1)
